Transcription factor: TCF21 (transcription factor 21)
Species: Homo sapiens
Database: ChEA3 tissue library, circulatory
Content: genes co-expressed with the factor in samples of this tissue

Co-expressed genes (300):
CDX1, SMIM43, MASP1, PGM5P4, MRGPRF, RSPO1, QSOX1, BDKRB2, ELANE, TWIST2, PCOLCE, CYGB, IQSEC3, TMEM190, OSR2, PRRX2, RIPOR3, HBE1, HBBP1, DCN, SLITRK6, ADAMTS8, GSTM5, LAYN, OR7E47P,
AVPI1, SST, NKX6-1, ADAM33, CCBE1, SGCZ, DENND2A, SMPDL3A, GCK, RP11-2G1.2, FTLP16, AC104389.2, ADH1A, SLC38A4, RNF112, ECM1, SERPINF1, FZD7, RP11-399D15.1, WNT5A, MTCYBP16, ASS1P6, PUDPP1, HR, VSIR,
AMBP, TRBV7-9, PTGER1, CALY, PF4V1, TRPA1, MXRA8, FIBIN, GLIS1, VASN, SEMA3B, GLI1, SLC13A2, PXK, KCNG2, IRS1, LCE2C, C10orf105, RASL11A, PID1, ACOX2, MFAP4, GNG5P1, SOCS1, IGFBP4,
RP11-467I20.5, JAKMIP3, FBLN1, MFF, CD248, CH17-13I23.2, GS1-259H13.13, GSTM4, SLC13A3, MACROH2A2, A4GNT, COL1A1, ACOT12, SCML2P1, RAB7B, F10, PLPP3, LCE2B, LINC02881, RARG, DEFB108E, CPA6, CDK15, GGT7, RP11-114M1.3,
TRBV5-8, SNAI2, TEAD3, GLT8D2, ZCCHC24, CCDC177, CEBPD, ATP6V1B1, IGFBP5, C14orf132, TNFRSF19, JDP2, PODN, TBX2, ANGPTL2, RP11-301M17.1, ADAMTS1, GUCA1A, SPON2, MYH13, LTBP4, PRCD, SFRP1, COL6A1, AKR1C1,
CLMP, DTX4, SNAP25, PC, RP11-144C9.1, LGALS3BP, ITM2C, SLC1A5, DIPK1A, RECK, PCDHGC3, EMILIN1, B3GNT9, PDE5A, RP5-1024G6.9, SLC51B, OSMR, SOWAHD, HS6ST1, COL6A2, PTPRQ, COL1A2, HGF, PPIEL, ELOVL3,
PTGES, CLEC11A, KRT16P4, PIANP, LARP6, STRADB, FBLN5, CCDC89, PGA5, C1R, ARHGEF25, LURAP1L, HMGCLL1, DENND2B, RP11-404P21.8, PODNL1, LPAR1, PRRT1, CREB3L1, SMIM10, FZD2, RP11-736N17.9, TM6SF2, PRSS12, NAALADL1,
KNDC1, ANKRD13A, TBX3, ACO1, C1RL, NFIX, EHBP1, BAG2, GAPDHP26, SLC2A10, CYB5R2, PRRX1, RAB3IL1, PDLIM2, MMP23A, TSHZ3, MMP23B, SMIM10L2B, NBPF3, NUMBL, ATP6V0CP3, C1S, C22orf46P, BDKRB1, OLFML3,
RAP2CP1, RP11-168A11.4, TMEM119, AC026369.1, PTN, TEAD1, SLC67A1, TREML3P, WIPI1, SGCE, NFE2, FGFR4, MEIS3, PCDHGA12, CIMAP1C, SIX1, GPC1, ADH5, BACE1, HBD, GLI2, CXCL12, PRR16, THY1, NID2,
LRRN4CL, KIRREL3, INHA, TSKU, LOXL1, SLC16A2, VWA5A, RPS26P4, THPO, SH3KBP1, ARHGEF40, ESPNL, SLC6A9, SH2D4A, SPATA9, EFEMP2, METTL24, NKX2-6, ANGPT1, TSKS, ADAMTS2, GTF2IP1, ADAMTSL4, SVEP1, PSG5,
TPBG, GPR176, ALPL, OR8G5, PGRMC2, MAP1A, ANKRD35, PDGFRA, HDDC2, AKT2, COPZ2, DTWD1, RPL29P19, OR10Q1, ZNF703, FAM20C, KREMEN1, GATA4, NT5DC1, ALDH1L2, SV2A, ITGBL1, IGFBP6, HEPH, CACNG7,
CTF1, ZNF334, TMEM198, ASPH, PNMA8B, DNAJC22, TPST1, HAPLN4, ZHX3, ASS1, IL1R1, LMO4, CLIP3, MRC2, PCDHGA7, TUSC3, ICAM5, RAD23B, GSTM2, FMN2, TMEFF2, PCDHGB5, RSPO2, CDC42EP4, RPS12P18
